Organism: Homo sapiens
Source: miEAA, miRTarBase mature

microRNAs (1):
hsa-miR-335-5p

microRNA set: TEX101
